microRNA set: transmembrane transporter activity
Species: Homo sapiens
Database: miEAA, miRPathDB GO Molecular function mature

microRNAs (2):
- hsa-miR-451a
- hsa-miR-4710
